Organism: Homo sapiens
Source: miEAA, miRTarBase mature

microRNAs (2):
hsa-miR-148b-3p hsa-miR-335-5p

microRNA set: GTSF1L
